ZNF143 (part 1 of 4)
Homo sapiens, Harmonizome dataset ENCODE Transcription Factor Targets

zinc finger protein 143.  (NCBI Entrez Gene Database, 7702)

Link: http://www.ncbi.nlm.nih.gov/gene/7702
Set type: transcription factor
Association: target gene-transcription factor associations by binding of transcription factor near transcription start site of gene
Measurement: transcription factor DNA-binding by ChIP-seq

Genes (10918):
HDAC6, CFAP221, MRAP2, NBEAL1, IARS1, MIR200C, MAEA, IFFO2, MTMR7, MAGEA8, AIM2, GHDC, MAIP1, ATMIN, CCDC149, CUL1, HLTF, CCDC157, DENND10P1, IGFBP1, LSM12, GTF2E1, FOSL2, SPRING1, GLYATL1,
NXPH1, FLJ25758, PHF21A, NLK, OMG, GDI2, ARHGEF37, PLD1, LINC00239, CNOT6L, MIR9-1, PIP5K1B, NMI, NEMF, PLK2, BTF3, HDGFL2, CIDECP1, CX3CL1, HMG20B, FAM184A, CYP3A7, ADGRG5, PAXX, MIR4698,
LOC400548, DPYD, NPHP4, MMD, NUP133, NTNG1, IFI44, MRPL16, LIMD1, FAM162A, GATAD1, NONO, PNPLA8, MCM2, CLK2, ADRA1B, APOL6, DAPK1, PHF19, GBX2, DDB1, NF2, NFE2, CD22, HINT3,
DDN, LPP, MIR3619, IQSEC3, CCDC25, PGS1, ELOVL7, ANKRD34B, DIP2C, NDUFA3, NAT14, PRDM10-DT, NCOA5, CDX1, CALM3, BCL6, ATP6V1D, TMEM131L, PAICS, IKBKG, DIXDC1, JAKMIP2, MEGF8, H3C6, MYBPC2,
ICAM2, IL13RA1, PGAP1, EFCAB10, FAM131A, PLPP6, LZTFL1, PLCXD3, PDE5A, AFTPH, MED25, PHACTR4, CCNA2, DMRTA1, JAG2, C1QL1, KCNG4, C1QL3, ACADM, MLLT10P1, H2BC11, INSYN2A, NHLRC1, PRND, NOG,
CYBA, ERV3-1, ANGEL1, KLHL13, NPTX2, PCDHB15, HERC4, MIR4686, DBT, TRIR, ERAS, CACNG4, GKAP1, PES1, MBOAT1, CLPSL2, CFAP157, NACC2, CAMK2D, LOC389765, CLSTN2, NUP155, CSTF2T, MAP3K21, ARL6IP4,
DYNLT3, CPS1-IT1, NOTCH1, MMP2, CCDC28A, PRKAB2, JAK1, LOC729506, FAHD2A, NCOR2, LOC100132111, MAST2, HIVEP1, MIR9-2HG, ANAPC5, HES1, PDCD5, LOC100287944, PREPL, DYNLL1, HSPA7, MTBP, MIR497HG, DLX2, CUL3,
ATF7IP, FTL, C20orf141, LGALS3, PLA2R1, FAM149A, LRFN1, GKN2, CAPRIN2, CDC7, NEXMIF, CUL4B, MED23, POLD1, NCK2, NUDT9, PRCP, PRKCA, MAPK11, LHFPL6, ESM1, HAUS6, OSBPL9, NAGS, PACRGL,
ADAMTS5, VMA22, CCDC174, KYNU, HARBI1, ALG14, MED9, EMP3, MIR4478, LHX3, HACL2, MAPKAP1, KIN, IFT46, LRRC26, PDGFA, ANGEL2, CLPS, PCDHGB6, PPAT, DYDC1, ARRB2, DAPK2, NMU, JADE1,
TEDC1, LOC728743, OARD1, MAFG, ARPC4, DZANK1, ALG12, CMC4, GNAS, HSD11B1L, MICAL1, KCTD2, PAK2, MIEN1, PLXNB2, DCHS2, PRMT9, ARTN, LINC00309, MIR3198-2, CUL5, EMC7, OSBPL11, HSPA13, GEMIN6,
CDK17, BORCS6, CCL27, AQP1, DTX1, AKIRIN1, GLI1, LOC728084, MRPL46, MIR1322, ARHGEF2, CSTF2, MED1, C12orf71, MAPK14, ARX, AK4, FBXO32, H4C6, NIPSNAP2, CHRNA5, CLVS1, IL12B, GCG, GALNS,
PACS1, CWC22, MIR495, LINC01011, OR2AK2, NDUFS3, COPS8, H4C13, KCNJ10, NCLN, CHL1, CCDC172, DDX52, PLCL1, CDKN2B, LRRC14B, KLHL7, NCMAP, NDUFAF8, CPEB2, MARK3, CES3, CHKA, CLMB, MLXIP,
PPP4R1, CNBP, B3GALNT1, CHN2, LAT2, LOC256880, MFAP5, HSF1, CNPY2, ANKRD24, EML4, BEAN1, NCAPH2, FBXO8, MORF4L2, PRNP, MIR548W, ZNG1C, APIP, ISCA2, GMPS, NOL7, C12orf42, L3HYPDH, LDHAL6A,
MBP, POLM, CYTIP, B3GALNT2, ESPNP, SOFU1, FOSB, CARD10, GLCE, CALCOCO1, FRAT1, DDX28, SHFL, ANKRD45, AHNAK, CNN2, MOXD2P, EMC3, CHRNE, MND1, CDK9, FTLP10, CRX, NUP205, PLIN5,
CCDC152, PAN3, MMP24, POLR3H, LIMD2, DTNBP1, OSBP, ACO1, H2AC8, COPG2, MCIDAS, N4BP2L1, KIDINS220, BRWD3, ANAPC1, ITPK1, FAM161A, PROX1, CES1P1, MAPDA, DYDC2, C2CD2L, KHDRBS3, LOC391322, ANKRD10,
GINS4, NOVA2, ASMTL-AS1, OGDH, ATOH8, BMPER, INPP5D, CENPQ, OTUD7B, HPCAL1, PLGRKT, MITF, TAFA2, IGDCC3, GUF1, ENPP2, MYO9A, PITPNA, OSER1, MRPL4, COLGALT2, ABCC8, FAU, EMC8, LHFPL3,
MIR617, BTF3L4, NFE2L1, BMP4, MRPL2, CCL1, DICER1-AS1, EPN1, MIR3660, NIBAN1, OR4K2, LBX1, DHFR, MKRN2, DCC, DBIL5P, FDX2, BRICD5, COX7B, OR4C3, NUP62CL, C1orf56, ADGRD1, HCN1, LINC02716,
DRAP1, IMPACT, FBXL6, MON1A, HLA-DRB6, GTF3C3, NEFH, P2RX6P, JOSD2, FBXL12, PCDHB5, CLPX, BRD3OS, GTF3A, UTP25, MATCAP2, CD177, CIT, LOC400655, KCNT1, PDCD2L, FNTB, PMF1, GPR161, DCBLD1,
MIR130A, PIP4K2A, LOC100128076, DACH2, PCNT, LOC100288974, MAB21L1, NRF1, MADCAM1, MISO1, ADCY3, ATP2A2, FBXL14, ABCG2, CAPNS1, KCNJ4, HMGN2, MMP15, GPR149, PPY, LRRC45, GPN1, CIAO2A, NOC3L, NR2F1,
NAE1, TENT4A, IARS2, DNAJB12, FAM117A, NLRC5, MYL6, ADM, SACK1H, CLDN5, CALB2, COPS4, NHSL1, MIR4683, FAM174B, IDH3A, NEGR1, CD63, MS4A8, LINC00324, LRRC23, G3BP1, GSAP, DPYSL2, CCS,
MRPL55, EXOC3, PRNT, CRMA, CYB561, MIR4269, GDF10, PANK2, N4BP2L2, CIDEB, C12orf75, CUZD1, ANKRD34A, ARL5C, CAMSAP2, CCDC39, MED7, DNM3, NOD2, APLN, LINC03042, FREM2, DHRS3, NDUFA2, ASPH,
B3GNT6, DTWD2, BMP2K, EIF4G3, LDLR, FGD1, IKZF4, DPY19L4, LSP1, GHITM, NKAIN4, ITGAX, MYL12A, ECE2, CFAP91, EZH2, HOXB5, PLA1A, IFT20, KCNA1, FBXO42, DHPS, LOC90784, DCAF11, HNRNPK,
PFN1, NBL1, LOC100506083, POGZ, DGCR5, MIR4658, KIF5C, ACSM1, C2orf69, PDZK1, FAM3C, MIR425, ARMCX4, CCDC144A, MYCNOS, LPAR1, PALM3, LAMP3, EIF2AK3, H4C4, PLEKHA3, HMBS, PRDX3, MUC13, MIR3925,
CWF19L1, CTCF, ITGB2, ASCL1, GTSE1-DT, PAPSS2, ADAMTS7, IFIT3, PKNOX2, HOXB7, FAHD1, NDUFV1, SELENOH, PDSS1, FAM120A, KHDRBS2, PRKCH, CHERP, CLCN2, IL27RA, APBB1, EPHA7, BLK, GGACT, KCNQ1,
ALKBH6, HINT2, ART3, NEU4, NR2F6, CACTIN-AS1, ENGASE, C11orf86, P2RX1, FAM219A, DCUN1D3, FAM168A, IFT43, FAM215A, BTD, KBTBD4, CBLN1, POU3F1, ARHGAP4, ACSF2, EEF1E1-BLOC1S5, MUL1, MIR635, LPCAT3, CDR2,
EEF2, ANKRD26, MRPL20, CGB1, HULC, LOC100289495, ADAM28, GH2, IGFBP7, PLA2G4D, EXOSC6, LOC728392, PARP16, FAM177B, COL6A5, ARPC5L, PLA2G12A, GADD45G, PRKAR2A, MIR193B, MS4A7, ACER1, GTF2F2, MYL9, PARVA,
NXPH4, GPATCH11, NDUFB11, MIR197, ARNT, GRAMD1C, OR2Z1, GJA3, ARPC1A, BCO2, HBS1L, DNALI1, GPR19, PIANP, CSRNP2, ASL, FUT4, OSGEP, EBP, NAA50, NBPF15, MCOLN3, LOXL3, MAMDC4, LOC389332,
B4GALT4, PLEKHA1, E2F3, P2RY2, GALNT4, MAP2K6, PRKDC, GPR32, MCTS2, MOXD1, CCDC102B, AIRIM, CCDC159, ARHGAP11B, ANKRD49, CASP8, MICOS13, PPP1R1A, HARS2, HSD3B7, ELP2, MPEG1, FGF12, HDDC2, MFF,
MOGAT1, ZNF875, ABI1, FBXL19-AS1, DENND6B, HSCB, PODXL2, FRG1BP, ATL2, MATK, OR52A1, TMEM277P, PGAM2, KLF5, ARHGEF10, VPS26C, COL4A6, NMD3, PGD, HES3, CD69, FLCN, ANKRD17, CAPN14, DYNC1I2,
FSAF1, BRCA1, FZD3, SPACDR, SNHG28, AKR1A1, NDUFV3, COXFA4, FAM133B, PLD5, GNPDA2, FAM174A, PABPC4, FGF2, PCSK7, APC, ABCC5, ESR1, BRMS1L, EYA4, LAX1, DNASE1L1, C8orf44-SGK3, IBTK, GTSF1,
ODF2L, MRPS30, OGFRL1, NT5E, FBXO7, DNAJA3, IFIT2, DPF2, LINC00207, OSBPL8, KMT2A, PLPPR4, INTS11, PNLIPRP3, MIR3148, DONSON, ARMC5, AKR1E2, LOC91450, PFKFB3, DHCR7, ARHGAP27, PDE7A, MIR1292, ARHGEF1,
CHDH, CABLES2, PPP1R13L, NRG1, EPB41L4A, EIF2AK2, PNPO, IQCF2, ASTN2, MUM1, AMOTL1, MPZL1, COQ8B, INTS12, KRTAP5-5, ACTR10, MAPK8, EXD3, LBR, NRIP1, C1QB, WDCP, PDGFB, DICER1, FITM2,
GON4L, PLEKHG2, CCDC90B, NBPF7P, PPP2R1B, EXOC4, FLJ45513, POLR3G, BEX5, CNTNAP1, IRX2, CKMT2, L3MBTL4, DAGLA, NOC4L, FYTTD1, IKZF5, LOC100134317, HBD, POM121, C3orf80, MAK16, NR3C2, NTSR1, CFAP276,
ANGPT1, PATL1, MAP1B, CD93, C1QC, GPR142, CARMIL3, NCSTN, AHNAK2, MMUT, PHIP, GIT2, BAHCC1, IQCK, P4HA3, CD40, ALX4, MIR23A, PLCD3, HELZ, CPNE2, FZD9, CSMD2, FIS1, MAOA,
ATP6AP1, GAD2, ABCB10, MTNR1A, CACNA1H, FEM1A, ARPC1B, LPXN, CCN3, NAA80, FBH1, ARHGEF39, FMC1, NUP160, CPE, MYOD1, PNPLA4, METTL5, ACTL10, LGALS1, LOXHD1, PLAAT1, NEUROD1, LINC01963, CDH1,
LHCGR, GLTP, MORN5, KIAA1671, EME2, CEBPB, DIS3L, CCT8L2, CRPPA, MIR3692, H3C1, IQCE, PTPA, LRRC27, JMJD1C, FAM50A, AQP11, NRSN2, MS4A6A, MIR3158-2, MADD, MIR548A2, ATP8B2, CCDC160, LCE3A,
B3GALT5-AS1, CLPB, ZNG1B, EEPD1, LEPROTL1, NUP93, CSNK2A1, MIR301B, MYLK4, MTPAP, MIR4437, EP400, ACOT2, ATPAF2, CPNE9, CCER1, FAM151A, YJU2B, HCFC2, DYRK1B, PPCS, MAMSTR, CSF3, FIGN, ABCB6,
PIGN, CFAP263, ASPSCR1, COL6A1, MIR1252, EGFLAM, POFUT1, LYSMD4, MRPL45P2, MIR93, ARID5B, HORMAD2, DLK2, MOK, KCNC1, DERL1, LAMC1, PCDHGC4, GHRH, MC5R, ABCA17P, MFAP4, CLDN19, BRSK2, NUDT15,
LSR, TSLIG3A, LOC729966, MRPL27, MAP2, KISS1R, PPARA, ATR, ARHGEF28, CNKSR2, MARK1, BTK, DENND6A, OTOF, GCC2, PGM1, GET4, LMBR1, DCXR, C19orf25, CDH11, MITD1, LRIG2, KIF27, CHPT1,
NAA16, LOC100129518, HEATR6, CLCC1, CENPO, AK1, GART, MCMBP, ICMT, ALDH1B1, EIF5A, CTR9, CFAP300, LOC100289656, P4HA2, CNOT8, ACVR1, CA1, PNISR, PPP2R5D, GCLM, INAVA, MARCKS, BST2, GALNT5,
MIR4773-1, PAN2, ACBD4, PCDHGA7, CEP76, SMIM29, B3GALT2, FAM111B, DPP8, NCOA6, LRRC3C, CBX3P2, ELFN1, LPCAT4, CARD9, CENPA, ASH2L, FAM110C, CFAP68, GSTCD, NEK6, CDC20B, DIRAS3, PRPF3, MGST2,
FBXO46, GPR15LG, COL14A1, QTMAN, HEXA-AS1, HAUS8, MVD, CPQ, MIR26A1, HOXB13, KIAA0825, MRPL13, MRPS12, PPIL3, GADD45B, MIR1180, PDE12, MAK, H4C1, ALG10B, MSC, ARHGAP18, CNGB1, GRHL1, CAPRIN1,
PICALM, COPE, MAN1B1, ATIC, DBF4, CHLSN, GPC2, HOXC4, NOMO1, MIR3661, CS, FUCA1, IL1RAP, COA5, C1orf159, KIF6, FBXL5, ATP7B, LRRC10B, BDP1, DNM1, OSBPL2, ISM1, GMNC, ELP6,
MYCBP, MALSU1, C11orf21, BHMT, DROSHA, ADAT1, KLHL36, CHMP1A, COX6C, CHMP3, CC2D2B, HOXB8, BZW1, GALR2, CRYBA2, CPN2, ATXN7L3B, GRIK5, COL2A1, HOOK2, GPC5, IMPA1, PLK3, HRH2, MAST4,
TASL, PRCD, HOMEZ, CLIC3, LIG3, MNT, CEP85L, LAMA3, CD81, FOXR2, EIF4A3, MIPOL1, PMEPA1, ITGA9, MED11, ABL2, POLE2, BTG3, ICOS, LOC100507053, LIMCH1, FADS1, MMP10, EHD1, AGAP11,
PGAP3, OLFML2A, HAUS7, ASB6, ARHGEF12, GFI1, PLCE1, FN3KRP, FHAD1, PIGP, MIR3609, DCHS1, MINDY4, ANKRD37, CYP1B1, POLR2M, NAA15, FAM161B, GIMAP5, CFAP20, MYL6B, GNG10, EXOC3L1, MINPP1, CACNA1D,
CCDC184, CCNL2, CSHL1, N4BP1, MAPKBP1, ANXA11, PANK4, ORC4, GSK3B, SLC49A4, C2CD2, HLA-DPB2, CAMKK2, EHHADH, GALNT7, CFDP1, LRRC20, LONRF1, H2BC7, KLF8, EOLA1, KAT8, KCNJ5-AS1, MANBA, KIF21A,
ATG9A, OTULIN, JKAMP, CYTH1, IFT81, MIR3912, ABCA11P, AIMP1, POU6F1, CDC5L, KLHL42, FBXL15, INSRR, KIF2A, NEK9, HEPH, ECRG4, ETHE1, ANKRD33B, DPEP1, ANO9, CEPT1, GPR26, KRTAP10-2, CRYZ,
PCDHB16, CD1D, CHPF, ITGAM, CHAC1, CCR5, LOC285074, COL12A1, MON2, HERPUD2, ARID1A, LCA5L, DUOX2, INO80D, DOCK7, KCNV1, FAM131C, ADGRL2, MAD2L1BP, CELSR3, GPNMB, ACSL4, PEX10, MEX3C, FOXC2,
HCRTR2, POLR1C, LOC100507091, CCDC14, PLBD2, IL19, MIR4647, LOC730102, CREB3L2, MIR632, MDP1, MIR4257, CENPE, CCDC80, PEX16, KIRREL2, ATP6V0E1, HSD17B7, BCKDK, CD47, HSPA4L, DCLK1, PCDHGA3, DSN1, LYSMD3,
GPR135, CFAP43, IRF2BPL, PPP2CA, IRX4, GAL3ST4, APLNR, DNAJC22, FARSB, JAG1, KIF16B, FBXL19, KLK1, CEACAM3, GNG4, LSM1, KIF20A, MAP3K13, KATNA1, NRM, LINC00473, GDAP2, MCCC2, PELI2, CLUL1,
NAA25, PPP4R2, LINC02897, PCDHGA1, OLFM3, PP14571, DDAH2, MIR1207, PLEK, MED10, MIR3684, FIMP1, GNRHR2, MIR4692, LYST, PPP1R16B, ATG12, BOLA1, LGR5, AADAT, NDUFAF7, CD276, C1orf94, MTF2, MCCC1,
ICAM1, IFNW1, NACAD, GAS5, BHLHE23, AP4E1, NUDT2, POLR3K, AGPS, BHLHA15, FAM229B, KATNBL1, CCPG1, KANK2, GNA14, CRABP1, AKR7A2P1, KLHDC7B, PPP1R16A, MT1E, MPHOSPH6, LOC146513, H2BC3, BBC3, PHF11,
CEP57L1, CDK18, MIR645, HES6, BAZ2B, LYRM1, HMSD, PPP1R12A, HSPA2, MIR4777, ADORA1, MIR4736, H2AC11, GINS1, CALCB, BUB3, MIEF1, MORN4, DDX1, COX6A1, KIF24, PBX2, ERAL1, CRYBG1, BAIAP3,
DPP10, HGSNAT, NUDT14, PDE11A, DNAH1, ITPR1, LOC389247, KCNMB1, CCDC141, GREB1L, GORASP2, AZGP1P1, HGFAC, ART4, DMKN, EMD, ME1, LRRCC1, RTL8C, C9orf78, MS4A6E, CEP95, EVL, MMEL1, LSM5,
AAGAB, LOC100630923, FEZ2, HSPBP1, EMSY, PDPN, SLF2, KDM1A, ACAT2, OVCA2, MEGF11, MIR4645, CDKL2, NIF3L1, MEIG1, BNIP3L, AARS2, PDE10A, PNMA5, PCM1, MIR570, ENOX2, CSRP1, HEYL, CNOT2,
GATA4, EGR3, APPL2, IDH1, APRT, OTX1, ANKS6, ORC1, MSANTD2, NDUFA6, COCH, KLHL23, PMM1, ADAM11, IRAK3, PDE6B, PIGX, LGALS9, FOXM1, CACNA1S, LRRC15, ATOH7, CTRB2, PAIP2, KLHDC1,
INAFM1, FECH, FAXC, PPP2R3A, MSL2, IL12RB1, NINL, SPINDOC, NIPAL2, HMX3, LCMT1, MRPL48, POLR3F, MAGEF1, DRAM2, INHA, EXTL2, NEK4, FRMD3, INSM2, P3H1, CA8, MAVS, NLRP14, OPA3,
CCNG2, GJB4, CYP1A1, HERC3, CCDC126, ENG, MIR22HG, PCGF3, OS9, SLF1, EIF5A2, PIK3IP1, PIWIL4, ABCA3, CLEC4GP1, PITHD1, ATF7IP2, GMPPB, LRRIQ3, NXT1, MINAR1, PCK1, ACP6, GIMAP2, GSTM4,
EIF3L, HRH3, POF1B, ALKBH1, LOC285768, COL4A1, GABARAPL2, MMP19, TENT5C, CIMAP1C, NAB2, FKBP2, BPIFA2, HOXA1, LIPT2, CKAP2, EIF4ENIF1, KLF14, H4C3, P2RY11, GHRL, NRN1L, FBXL2, MIR4709, MSH3,
PIGS, PPP3CB, GRIK2, LOC401463, ATG16L2, PELO, BACE1, DGKZ, CCDC178, PGM3, MAP4K3, CREB3L4, C1orf198, KLKP1, LOC115110, LOC646903, MIR4325, CEP152, JPH3, PHGDH, NTMT1, AHCTF1, PDCD6, EIF4E3, ARV1,
GCC1, ADAM19, GLB1L3, ABR, COX11, C8G, GPRASP2, MIR3128, LAMTOR5, CD28, IQCN, EFCC1, FARS2, PUM3, CTSV, PRKAG2, DAG1, MIR4648, HAS2, BRPF3, ARID2, MARCHF3, BBLN, FIGLA, FASTKD2,
LMNTD1, CTCFL, NUP153, NOP2, RETREG3, CDH17, PLXNA2, LOC100268168, GTF2I, DNMT3A, ITPA, PIK3R5, IRAK4, FANCA, CCZ1, LOC100130357, EPC2, IDH3B, LOC100507194, ERAP2, MIR183, CHRNA9, PRDX1, MIR24-1, MIR149,
ALDH16A1, KDM4D, FAM120A2P, OXT, COL16A1, NAA60, NXPE3, ATP5PD, SHISAL2A, APOE, POFUT3, CEP57, FUT8, HACD1, COL13A1, CUL9, ARHGAP42, MIR34B, KRTAP5-10, PGRMC2, APTX, ARHGEF26, GRWD1, MAB21L3, PVALEF,
CDC42EP4, ADSS2, ERLIN1, AIFM3, NRCAM, CDIPT, APOBR, FGFBP2, CLDN1, PRELID2, PAK6-AS1, KMT2E, MIR144, EXOSC1, C11orf52, HAR1B, MAN2C1, PDZD9, LOC642236, ATAD3A, KCNJ18, C17orf75, ATP11B, DZIP3, KIF26A,
PIF1, DDX56, DDHD2, HNRNPA1P10, DESI1, KLF4, NEUROD2, L3MBTL1, CDC25C, ANKRD31, MIR1181, C1orf21, KLRC4, PISRT1, ELOVL2, ZFTA, PDAP1, CEACAM1, LAG3, BCL7B, GPRIN1, RIPOR1, GDF11, NEAT1, EIF2S2,
CHRNA4, ELN, NPM1, BEND3, GPC6, POU4F1, ARHGAP19, ORAI1, CNPY1, EID2, LINC01559, FMNL3, GIN1, POLL, ANKMY1, BAAT, MIR3142, CCNH, ATG2B, APOL4, PPM1F, LARGE2, HNRNPH2, IMPDH1, PKD2L2,
IL11RA, MIR451A, MPLKIP, MRPL53, AGO3, KLRG2, OXA1L, BEX4, CTSO, DCLRE1C, KIF3C, FGFR1OP2, MIR4801, HSPA12A, ELAC2, PPP1R15B, C5orf63, EDEM3, PECR, MOB3C, GNL3, GNL3L, CIRSR, P2RY13, E2F5,
ENTREP1, ATP6V1A, MEF2D, MYLK, AARS1, NANOS1, COL5A1, GUCY1B2, PADI2, CFD, NTPCR, MAGED2, PCBP1, MIR210, C9orf40, CDK8, LRRC75A, ATG10, MIR4526, NEDD8-MDP1, KRTAP10-6, MISP, MTHFD1, EP400P1, PHF24,
KYAT3, AK5, MTFR1, CAGE1, ASF1B, BCL9, PAK6, E2F8, LOC440600, LOC646762, GRIN3A, ABT1, COL4A5, DDX41, BMS1P4, NAPG, GSTZ1, KHK, CLUHP3, MIR523, MIR935, MIR1205, GNAI2, CIB2, EHBP1L1,
ATXN8OS, ARHGAP29, METTL13, CATSPERE, LHX9, NDUFAF2, CENPW, LOC100130700, NUDCD3, PALMD, NPHS1, LOC644656, INHBE, ILKAP, CTDSP2, GPRC5B, FNDC8, MYO5B, MARCHF2, PPIH, ADAM9, DNAJB6, CNDP1, FILIP1, SACK1A,
MEAF6, CORO1B, AMPD3, GPRC5C, IL5RA, MRPL30, AREL1, MSI1, GXYLT1, PCDHGA10, LINC00336, PDCL, MIR3621, ADAMTS3, GPR162, PCIF1, MON1B, LOC100506474, MPPED2, HOXD8, DRC10, MDM2, FXYD6-FXYD2, PRELID1, IFT88,
PFDN4, KDM4C, MC1R, NEK2, LRRC32, FAM32A, LUZP1, BOK, H2AC7, ITIH4, ARHGAP1, CENPH, NCBP2, ARHGEF19, GTF2IRD2, CFAP206, TIMCC, PCDH12, FAM151B, SACK1F, ATP1A1-AS1, GIMAP8, APC2, PIGU, GLB1L,
CASP6, CBX6, GEMIN5, ELOVL3, LARP4, PPRC1, FAM43B, CT62, FNDC3A, KIF1C, PRKACA, MYG1, ACVRL1, GRIN1, LMF2, NCKAP1, MIR135B, METTL16, MRTFB, H2BC26, MIR3652, ENDOG, PGBD4, FAM217A, LRP2,
CRK, HACL1, MESD, ARL6, EEIG2, NKX2-8, ATAD3B, EDC4, GMFG, INTS3, GSTO2, CCDC7, LIPT1, LRFN5, DLL1, GPHA2, LINC00494, MIR1282, L1TD1, MAP4K2, MIR212, MIR3188, MPST, GALR1, OLA1,
EFHC2, BMP8A, CD99L2, HPS6, AXIN1, KIAA0040, EIF4B, MIR3975, IRX3, ANKRD44, AFAP1L2, MAP2K7, PFN4, PIEZO1, CHST12, FAM225A, PDHA1, KDM8, PFDN1, PHC3, GPR137C, KLRB1, NQO2, FAM24A, B3GAT2,
CHRDL2, PINX1, GINS3, ARRDC3, PLEKHF2, DUSP14, PCDHGB4, CLTA, ABCF2, ITGA10, PMS2, FAM47E-STBD1, ASF1A, C17orf100, AIFM2, MIR4770, GTSE1, GPR50, PLEKHB1, PDCD6IP, PIGA, FXR2, NCAPH, HDGF, PCID2,
BARHL2, NRSN1, KPNA3, MIR4772, KCNK1, GALNT13, PRKAA2, ITGA4, AKR1B1, NPC2, CSDE1, ADAM22, CPEB4, NKAIN3, DLD, IMMP1L, KLC3, ADISSP, CBR1, LOC145783, FLNC, PRKACB, LOC100506023, DTNA, CCN2,
AARSD1, MAGIX, GSTT1, BCO1, CPZ, MID1, CSPG4, CTAGE7P, C6orf62, NECAP2, ASXL3, ITGB1BP1, NCOA4, CAMK2N2, ARF5, CCDC24, MMP16, MIR1224, HSPE1, POLA1, CPAP, ABCC4, CCNQ, MT1X, APOL1,
MIR155, C14orf132, PLBD1, MFSD2A, ABCF3, ANO3, MAP3K12, CBS, KREMEN1, IL7R, ERCC6, NICOL1, CCDC97, PABPC4L, GLRX, LRRC24, DEK, LINC00852, MIR3158-1, C16orf54, NLRP1, CCDC71L, NHSL2, NUP214, EIF2A,
GARS1, MIR4461, DYNLT1, FYB2, AGBL5, NUDT16, CFAP410, DDX50, LRRC58, E4F1, CLIC2, AMD1, NUDCD2, NRP2, KCNT2, CKS2, FNBP4, HSPH1, GATAD2A, PCDHB12, NPRL2, HPSE, LYAR, PAQR7, MIR199B,
ATL3, MIR3917, PREB, MCM3AP-AS1, ME2, KIAA1191, PCYT2, FAM194C, CD58, LAMTOR4, TASOR, ICE1, PPIL1, TWNK, AVPR2, PNN, FOXD1, KCNIP4, DDX5, CCDC181, DNAL1, POGLUT1, GOLGA2, C11orf68, POLG2,
MIR1306, ANLN, EIF2S1, BCL10, DGKI, NSA2, PFKL, COX8A, ERO1B, FER, ANK2, MIR4659A, MTERF3, EEF1AKMT1, MEX3B, DTYMK, MARK2P9, MCFD2, ASB16-AS1, HIGD2A, ARSJ, CRYM, LAMP2, MXD4, ANKRD39,
GDF7, GPR153, ASAH1, MIR1343, AKAP5, ACVR1C, MIR10A, CEP250, CCL24, LAMTOR1, PLXNA1, BTBD10, HECW2, ARCN1, ELAC1, OCIAD2, PLPP5, NOS1, POLDIP3, MIR92B, MIR3622B, PLP2, HNRNPA0, HELLS, LPP-AS2,
KCTD10, PRAME, ADAM15, TENT5B, POLR2K, IFI16, PEX14, CYGB, HS3ST4, MIR339, BARX1, PAQR4, CXCL2, NSG2, DOLPP1, LOC100499194, SACK1D, LNX1, HSD17B10, ACAD11, ABCA1, AKAP8, LZIC, HMGXB3, MIR4734,
ADGRV1, PRPF18, MIR4783, MUC15, MEF2B, CEP68, GABPB1-IT1, H2AC25, LMLN, COG1, INPP5B, NEIL2, HSBP1, AKAP9, LIN7B, CCDC32, MIR124-3, CTDSPL, CBX7, LRAT, MACC1, CCDC180, GPHN, DTX4, GDF2,
NCOR1, PDLIM2, KIAA1143, PLCB3, CKM, DDX11L10, AIMP2, LTK, ADPGK, KATNIP, NAA10, MAPK4, FOLH1B, CNMD, ERCC5, BMERB1, CHMP1B, PIK3C3, FYCO1, GRIN2A, H3C10, CLPTM1L, AKT1, FYN, FGF22,
MB, GNAT1, CEP41, LONRF2, DNAJC5, ARHGAP26, PDS5A, HOXB2, CEP170, EBNA1BP2, HDAC5, ATXN1L, CYTL1, OR52A5, DOK5, ARL5A, GPAM, PPP1R35, DSE, RTL10, BCAP31, ABHD6, MGC2889, CYP2F1, CLTCL1,
PARP10, SHTN1, ARHGEF18, FKBP11, OAF, LYPLA2, ATP8A2, CCDC85A, LINC00112, PDS5B, CCDC122, HDAC4, APH1B, PEX26, LOC728819, PPP4R1L, GALC, HPX, PIK3CA, CCNB2, POLQ, PHOSPHO1, ETV6, MIR3173, MYC,
HECTD4, CHEK1, WASHC3, CMTR1, PFKP, ARMC10, MESP2, ATF7, INTS8, PKDREJ, PHLDB3, KCNE5, KIF11, CWC15, CORIN, CDH22, ADCY9, MIR4422, POU2AF1, NEUROG3, PHKG2, CD3G, CHURC1, MIR17, PRKAG1,
IER3IP1, PAXIP1, C10orf53, KLHL10, CBLN2, PRELP, DNAJC24, MAD2L1, ARIH2OS, MICU3, AGO4, CCDC62, PCYOX1L, COX4I1, NBPF10, LOH12CR2, IGFBPL1, LOC442497, METTL6, ADGRA3, LOC728752, NPR1, ZBED8L, DCTN2, APOB,
OGFOD3, C1orf52, PLAC8, EXOSC3, H2BC17, LINC00173, MUS81, PKN3, CDA, MIR564, BLOC1S1-RDH5, PCF11, BNIP1, HCRT, GABPA, ALOXE3, NDUFS1, ELANE, MCU, NUP50, CFAP45, PASK, MEGF9, CTF1, CMSS1,
FBXO15, LOC100289561, ETNPPL, DNAJC1, HDAC1, LRCH1, KDM3B, CFAP126, MS4A15, LINC02389, HES4, C8orf74, DBN1, GMIP, MAP1S, GEN1, C22orf31, MYSM1, PLEKHO2, OLFM2, HSPA6, NKAIN2, CALR, AP5M1, MMD2,
FANCM, RUMY1, ACSL3, PCDHA12, LUZP2, FLT3, C17orf58, KCTD21, LGALS12, CEP131, GNPTG, ALG5, KICS2, DOC2B, OR8B8, LINC00574, CENPM, LINC00485, HAPLN2, LTN1, PEX11B, PDP2, MIRLET7E, ENO3, GPM6B,
GAB3, IRX5, FOXJ3, FGFR4, H3C7, LOC100499489, CCDC197, FAM86FP, CACFD1, ARHGAP17, ARMC3, GTF3C5, GRAMD2A, MIR1281, MREG, AP1B1, GPR35, CELF4, CITED2, METTL21A, HSPB7, HAUS4, CLPP, CHAF1A, F3,
CADPS, APBB2, BLOC1S2, DHRS7, H2BC12, FGF1, OAS3, LOC93622, CARD16, CCDC107, CLCN6, LMNA, APOBEC3F, C11orf91, POMC, MRPL47, CYB5R3, KRR1, APMAP, PIGC, BNIP2, LRRC73, SLEAR, CIC, BAALC,
HAO2, CCNA1, PRKAA1, MIR4488, MIR7-3HG, DVL1, KCNJ9, COPS2, ANXA7, CYBRD1, INPP5F, MIR2276, ABCB9, POLI, CABP5, C1orf216, HOTTIP, DCX, MAGOH, ALS2CL, EME1, POLE3, HSD17B12, MRPL39, CARMN,
ABCB4, CEP20, CHADL, KRTAP10-12, GJC3, GRB7, MTIF3, ARL15, MMP23B, ALX1, MOAP1, ANKRD18B, CCDC9B, OPCML, GCLC, FRAS1, H3C4, PIGL, MIR3199-1, FAM174C, BTRC, DENND4A, LRRN3, LPAR2, FIP1L1,
MIR1304, KNDC1, AKAP13, DNAAF9, ERBB3, MAGI2-AS3, ATP2B4, PLRG1, GNAI1, PHTF1, FHIT, LMO2, MFN2, AXL, FRMD8, NR0B2, ALDH3A1, CDHR1, ITGA2, ARSD, LINC00240, LOC727896, HDHD3, PFKFB4, LOC100288637,
CD99P1, DLEU1, CIAO3, LCORL, ERICH1, CYC1, DRAXIN, S1PR3, COLEC11, IQCC, EXTL1, MIR4714, EEF1E1, NEO1, DAB1, ELP1, MIR623, MID1IP1, DENND1B, CYS1, LCN10, AGL, EFHB, LYNX1, MRNIP,
LOC440117, MAPK8IP1, CPSF1, MRPL57, HRK, CCDC6, PDIA3, H2AC21, BAG3, EMILIN1, OSGIN2, MIR4453HG, ETNK1, MST1P2, ARHGAP12, PIH1D1, DOCK8, LPAR4, PAK3, KLHL11, LDHB, LAMP1, PPME1, EWSAT1, GRB10,
PDGFC, MIR4665, FAM217B, MAFK, MIR100HG, PIMREG, PPM1E, MIR7-2, ACY3, LARS2, AHI1-DT, ARHGAP24, PCYT1A, ESYT1, MR1, ADRB3, ATAD2, ELOVL6, RRM2, MSTO1, DPY30, CCNYL1, CATSPER4, MIR31HG, C5orf58,
COMTD1, LOC100129361, LAP3, APOBEC1, C22orf46P, EXOC8, CABLES1, H3C11, NOL6, DPM1, LSM3, BTBD8, MIR4523, DHX38, ARPIN-AP3S2, CHTF8, PAQR5, FAM13B, MTFP1, UQCC4, CEP162, FSTL1, OLFML1, MRTO4, PCK2,
AFMID, DOP1A, PLA2G3, CNTN1, PPA1, DNAJB2, MTUS1, ILRUN, FEM1C, NUDT19, MGST3, BMP2, MIR4500HG, LTBP1, PBXIP1, FBXL21P, EDA2R, ADM2, ERN1, FBLN2, MYT1L, MSRB1, EDAR, C10orf88, NIPBL,
GIT1, AHCYL1, ATP2A1, NAP1L5, CD72, C21orf91, DISP2, MARCHF6, EMC2, MFGE8, LDB3, PAGE2B, NUDT6, SPOUT1, MRS2, CSE1L, AHCY, CPLX3, GTF3C4, NAP1L2, LETM1, CRYBB1, LINC03040, EGLN2, CDKN2D,
KCND2, CORO6, NFYB, LZTS2, AQP5, CSNK1A1P1, C9orf50, POGLUT3, COX6B2, DDX60L, CACTIN, DSCC1, NEU1, FBXO2, KCNK9, POP1, POLR3B, ARFGEF3, B3GNT9, CENPS, NHEJ1, PIGY, LCTL, ESRP2, ALG13,
ARL16, FAT4, OSBPL3, ATP1A1, LOC286190, C2CD3, CNKSR1, FERMT2, EMID1, LDLRAD4, WDR97, FHIP2A, GID4, BEST2, PLEKHA7, NDUFAF6, COX15, GET3, MRPS27, ATP2B2, HRH1, MROH2B, EIF3I, PLEKHA8, COL8A1,
HMOX1, FBXO17, FARP2, NUDT1, DDX19B, C8orf58, GSDMB, MLLT11, CNIH4, KRT42P, MRPL35, ATP4A, PROK2, MICAL3, LINC01816, METTL15, ATXN1, MIR4651, NHLRC2, CACNA2D4, LOC100505918, LOC283194, COBLL1, PKN2, EFEMP2,
MYPOP, ATP1B1, NT5C3B, LRRK2, EYA3, BTN3A1, DNASE1L3, PPP1R14D, C15orf61, RIPOR3, MBLAC1, DPY19L1, TOGARAM2, GPM6A, HS3ST3B1, MIR615, AP1B1P1, MIR3960, DGCR8, PIGQ, EFS, NOL11, COG2, ATXN7L2, DBNDD2,
MRM2, KRI1, NDUFAB1, COTL1, P4HB, KCNE2, PP12613, EN1, LCNL1, LETM2, LOC100507351, NDUFAF1, ABL1, PLEKHA5, CADM1, MIR3654, HELQ, DLG4, HCCS, INHBB, AK3, CCDC66, ZNF22-AS1, GLRX5, MTPN
